abnormal growth hormone level
Mus musculus, Mouse Genome Informatics, Mammalian Phenotype annotations of single-gene genotypes

anomalous concentration of the hormone that promotes body growth, fat mobilization, and inhibition of glucose utilization

Identifier: MP:0003968
Synonyms: abnormal GH level; abnormal pituitary growth hormone level; abnormal somatotropic hormone level; abnormal somatotropin level
Parent terms: is a abnormal pituitary hormone level
Child terms with annotated genes: decreased growth hormone level (35); increased growth hormone level (19)

Genes whose perturbation gives this phenotype (3):
- Ghsr (growth hormone secretagogue receptor): Ghsr<tm1Rgs>/Ghsr<tm1Rgs> PMID:15070777
- Slc39a14 (solute carrier family 39 (zinc transporter), member 14): Slc39a14<tm1Thir>/Slc39a14<tm1Thir> PMID:21445361
- Tpst2 (protein-tyrosine sulfotransferase 2): Tpst2<grt>/Tpst2<grt> PMID:7964294

Further genes annotated to more specific terms (50):
- Adrm1 (adhesion regulating molecule 1 26S proteasome ubiquitin receptor)
- Bicra (BRD4 interacting chromatin remodeling complex associated protein)
- Brs3 (bombesin-like receptor 3)
- Cort (cortistatin)
- Cpe (carboxypeptidase E)
- Ctcf (CCCTC-binding factor)
- Dmd (dystrophin, muscular dystrophy)
- Drd2 (dopamine receptor D2)
- Egr1 (early growth response 1)
- Fgf21 (fibroblast growth factor 21)
- Foxa1 (forkhead box A1)
- Gabrb1 (gamma-aminobutyric acid type A receptor subunit beta 1)
- Ggt1 (gamma-glutamyltransferase 1)
- Ghr (growth hormone receptor)
- Ghrh (growth hormone releasing hormone)
- Ghrhr (growth hormone releasing hormone receptor)
- Hmx2 (H6 homeobox 2)
- Hmx3 (H6 homeobox 3)
- Hnf1a (HNF1 homeobox A)
- Htr2c (5-hydroxytryptamine (serotonin) receptor 2C)
- Igf1 (insulin-like growth factor 1)
- Insm1 (insulinoma-associated 1)
- Jund (jun D proto-oncogene, AP-1 transcription factor subunit)
- Lats1 (large tumor suppressor)
- Leap2 (liver-expressed antimicrobial peptide 2)
- Lhx3 (LIM homeobox protein 3)
- Lhx4 (LIM homeobox protein 4)
- Lmna (lamin A)
- Mbd5 (methyl-CpG binding domain protein 5)
- Mboat4 (membrane bound O-acyltransferase domain containing 4)
- Mex3c (mex3 RNA binding family member C)
- Mir205hg (Mir205 host gene)
- Npy2r (neuropeptide Y receptor Y2)
- Pax6 (paired box 6)
- Pcsk1 (proprotein convertase subtilisin/kexin type 1)
- Phf6 (PHD finger protein 6)
- Pou1f1 (POU domain, class 1, transcription factor 1)
- Prop1 (paired like homeodomain factor 1)
- Rasgrf1 (RAS protein-specific guanine nucleotide-releasing factor 1)
- Rims2 (regulating synaptic membrane exocytosis 2)
- Serp1 (stress-associated endoplasmic reticulum protein 1)
- Socs2 (suppressor of cytokine signaling 2)
- Sox2 (SRY (sex determining region Y)-box 2)
- Sox3 (SRY (sex determining region Y)-box 3)
- Sst (somatostatin)
- St3gal4 (ST3 beta-galactoside alpha-2,3-sialyltransferase 4)
- Stat3 (signal transducer and activator of transcription 3)
- Stat5b (signal transducer and activator of transcription 5B)
- Zfhx3 (zinc finger homeobox 3)
- Zmpste24 (zinc metallopeptidase, STE24)
